# response to lipoteichoic acid

Organism: Homo sapiens
Source: Harmonizome dataset GO Biological Process Annotations 2015
Set type: biological process

Any process that results in a change in state or activity of an organism (in terms of movement, secretion, enzyme production, gene expression, etc.) as a result of a lipoteichoic acid stimulus; lipoteichoic acid is a major component of the cell wall of gram-positive bacteria and typically consists of a chain of glycerol-phosphate repeating units linked to a glycolipid anchor. (Gene Ontology, GO_0070391)

Genes (9):
RIPK2, TLR2, CD14, LBP, TLR4, TREM2, CD36, CCL20, TIRAP

Link: http://amigo.geneontology.org/amigo/term/GO:0070391
